WAY-301222
Homo sapiens, Probes & Drugs

Targets (6):
- ALDH1A1 (aldehyde dehydrogenase 1 family member A1): biochemical pActivity 4.4
- FTL (ferritin light chain): biochemical pActivity 5.03
- HPGD (15-hydroxyprostaglandin dehydrogenase): biochemical pActivity 4.8
- MAPT (microtubule associated protein tau): biochemical pActivity 4.4
- NPSR1 (neuropeptide S receptor 1): biochemical pActivity 4.8
- THRB (thyroid hormone receptor beta): biochemical pActivity 7.45
